# PMC3702285-cddis2013211x6.pdf-339-FOXP1 FOXP1

Organism: Homo sapiens
Source: Enrichr library Rummagene transcription factors
Set type: gene sets mined from supplementary tables of open-access papers
Resource: https://rummagene.com/

Genes (60):
- FAM90A16 (family with sequence similarity 90 member A16)
- RABL2A (RAB, member of RAS oncogene family like 2A)
- FAM90A5 (family with sequence similarity 90 member A5)
- FAM90A22 (family with sequence similarity 90 member A22)
- HGS (hepatocyte growth factor-regulated tyrosine kinase substrate)
- FAM90A12 (family with sequence similarity 90 member A12)
- FAM90A10 (family with sequence similarity 90 member A10)
- IQGAP3 (IQ motif containing GTPase activating protein 3)
- CHST2 (carbohydrate sulfotransferase 2)
- RABL2B (RAB, member of RAS oncogene family like 2B)
- JAGN1 (jagunal vesicle mediated transporter 1)
- FAM90A17 (family with sequence similarity 90 member A17)
- FAM90A18 (family with sequence similarity 90 member A18)
- FAM90A23 (family with sequence similarity 90 member A23)
- FAM90A7 (family with sequence similarity 90 member A7)
- FAM90A27P (family with sequence similarity 90 member A27, pseudogene)
- CREBBP (CREB binding lysine acetyltransferase)
- PTPRF (protein tyrosine phosphatase receptor type F)
- NR4A1 (nuclear receptor subfamily 4 group A member 1)
- ATP6V0C (ATPase H+ transporting V0 subunit c)
- TBL1Y (transducin beta like 1 Y-linked)
- FAM90A14 (family with sequence similarity 90 member A14)
- MET (MET proto-oncogene, receptor tyrosine kinase)
- FAM90A9 (family with sequence similarity 90 member A9)
- FAM90A20 (family with sequence similarity 90 member A20)
- RTN3 (reticulon 3)
- FAM90A8 (family with sequence similarity 90 member A8)
- TBL1X (transducin beta like 1 X-linked)
- ABHD16A (abhydrolase domain containing 16A, phospholipase)
- NNAT (neuronatin)
- GALR3 (galanin receptor 3)
- GPX5 (glutathione peroxidase 5)
- TLCD5 (TLC domain containing 5)
- ARL5B (ARF like GTPase 5B)
- ZFP41 (ZFP41 zinc finger protein)
- METTL9 (methyltransferase 9, His-X-His N1(pi)-histidine)
- FAM90A15 (family with sequence similarity 90 member A15)
- TCF25 (TCF25 ribosome quality control complex subunit)
- KRT14 (keratin 14)
- SOCS5 (suppressor of cytokine signaling 5)
- PEX6 (peroxisomal biogenesis factor 6)
- TPMT (thiopurine S-methyltransferase)
- GZF1 (GDNF inducible zinc finger protein 1)
- FAM90A2P (family with sequence similarity 90 member A2, pseudogene)
- MUC2 (mucin 2, oligomeric mucus/gel-forming)
- FAM90A13 (family with sequence similarity 90 member A13)
- RAD51B (RAD51 paralog B)
- ADPRM (ADP-ribose/CDP-alcohol diphosphatase, manganese dependent)
- ARID3A (AT-rich interaction domain 3A)
- MPND (MPN domain containing)
- FAM90A24 (family with sequence similarity 90 member A24)
- FAM90A19 (family with sequence similarity 90 member A19)
- FAM90A26 (family with sequence similarity 90 member A26)
- VMP1 (vacuole membrane protein 1)
- FAM90A1 (family with sequence similarity 90 member A1)
- CCNK (cyclin K)
- NUCKS1 (nuclear casein kinase and cyclin dependent kinase substrate 1)
- LURAP1 (leucine rich adaptor protein 1)
- P2RY4 (pyrimidinergic receptor P2Y4)
- RABL3 (RAB, member of RAS oncogene family like 3)

Study: PMC3702285
